Organism: Homo sapiens
Source: DSigDB
Evidence: ChEMBL activity

Targets (2):
- CYP1A2 (cytochrome P450 family 1 subfamily A member 2): AC50 31622.8 nM
- HSD17B10 (hydroxysteroid 17-beta dehydrogenase 10): Potency 31622.8 nM

Compound: PIRFENIDONE
